Cell type: Endothelial cells, Limb muscle
Species: Mus musculus
Database: singleCellBase
Papers: Single-cell transcriptomics of 20 Mouse organs creates a Tabula Muris
Tissue: Limb muscle

Markers, PMID 30283141 (1):
- Pecam1 (platelet/endothelial cell adhesion molecule 1)
